# organic hydroxy compound biosynthetic process

Organism: Homo sapiens
Source: Harmonizome dataset GO Biological Process Annotations 2015
Set type: biological process

The chemical reactions and pathways resulting in the formation of organic hydroxy compound. (Gene Ontology, GO_1901617)

Genes (166):
ABCB11, ACAA2, ACADM, ACER1, ACER2, ACER3, ACHE, ACOT8, ACOX2, AGTR2, AKR1C3, AKR1C4, AKR1D1, ALDH9A1, ALOX12, ALOX15, AMACR, APOA1, APOA2, APOA5, ASIP, ATP7A, BAAT, BBOX1, BPNT2,
CACNA1H, CDS1, CEPT1, CFTR, CH25H, CHAT, CHKA, CHKB, CHPT1, CITED1, CNBP, CTNS, CYB5R1, CYB5R2, CYB5R3, CYP11A1, CYP11B1, CYP11B2, CYP27A1, CYP27B1, CYP2R1, CYP39A1, CYP3A4, CYP46A1, CYP51A1,
CYP7A1, CYP7B1, CYP8B1, DAO, DBH, DCT, DDC, DDT, DHCR24, DHCR7, DPAGT1, EBP, ERG28, FABP5, FDFT1, FDPS, FGF2, G6PD, GATA3, GBA1, GCH1, GGPS1, GOT1, GPAT4, GPR37,
HDC, HMGCR, HMGCS1, HMGCS2, HSD17B1, HSD17B3, HSD17B4, HSD17B7, HSD3B7, HTT, IDI1, IDI2, IMPA1, IMPA2, INSIG1, INSIG2, INSM1, IP6K3, IPMK, ISYNA1, LBR, LCAT, LDHC, LEP, LPCAT2,
LPIN1, LPIN2, LPIN3, LSS, MC1R, MSMO1, MVD, MVK, MYO5A, NPC1L1, NR4A2, NSDHL, OCA2, PAH, PARK7, PCK1, PCYT1A, PCYT1B, PDXK, PEMT, PER2, PEX2, PHOSPHO1, PLA2G4A, PLA2G5,
PLCG2, PLTP, PMEL, PMVK, PNMT, PNPO, PRKAA1, PRKAA2, PRKAG2, PSAT1, PTAFR, SAMD8, SC5D, SCP2, SGMS1, SGMS2, SHMT1, SLC27A1, SLC27A2, SLC27A5, SLC44A1, SLC44A2, SLC44A3, SLC44A4, SLC44A5,
SLC45A2, SLC6A3, SNCA, SPTLC1, SPTLC2, SQLE, STAR, TGFB2, TH, TM7SF2, TMLHE, TPH1, TPH2, TRPC1, TYR, TYRP1

Link: http://amigo.geneontology.org/amigo/term/GO:1901617
